chr2 180389048 180398482
Mus musculus, miEAA, miRBase Cluster precursor

microRNAs (2):
- mmu-mir-1a-1
- mmu-mir-133a-2
